Organism: Mus musculus
Source: Alliance of Genome Resources curated wild-type expression
Aspect: anatomical structure

Genes expressed here (5):
- Hoxb8 (homeobox B8): (TS15, RNA in situ) PMID:11311170
- Hoxc8 (homeobox C8): (TS14, RNA in situ) PMID:7915631; (TS15, RNA in situ) PMID:11311170
- Hoxd8 (homeobox D8): (TS15, RNA in situ) PMID:11311170
- Myf5 (myogenic factor 5): (TS15, immunohistochemistry) PMID:7929574
- Pax1 (paired box 1): (TS15, RNA in situ) PMID:7915533

Structure: somite 17
Identifier: EMAPA:16453
Parent terms: is a trunk somite; part of trunk paraxial mesenchyme
